# ISCA2P1

Organism: Homo sapiens
Source: miEAA, NPInter mature

microRNAs (8):
- hsa-miR-106a-3p
- hsa-miR-129-2-3p
- hsa-miR-129-5p
- hsa-miR-130a-3p
- hsa-miR-23a-3p
- hsa-miR-23b-3p
- hsa-miR-23c
- hsa-miR-342-3p
